Transcription factor: Dmel\CG8301 (uncharacterized protein)
Species: Drosophila melanogaster
Database: TFLink, small- and large-scale evidence

Targets (89):
- Hsp27 (Heat shock protein 27)
- sick (sickie)
- osp (outspread)
- RpS28b (Ribosomal protein S28b)
- betaggt-I (beta subunit of type I geranylgeranyl transferase)
- ASPP (Ankyrin-repeat, SH3-domain, and Proline-rich-region containing Protein)
- ph-p (polyhomeotic proximal)
- l(2)k09848 (lethal (2) k09848)
- rt (rotated abdomen)
- CG32243 (uncharacterized protein)
- Ugalt (UDP-galactose transporter)
- Ank2 (Ankyrin 2)
- CG43736 (uncharacterized protein)
- CG1602 (uncharacterized protein)
- bip1 (bip1)
- CG9921 (uncharacterized protein)
- msi-RB
- bowl (brother of odd with entrails limited)
- CG11357 (uncharacterized protein)
- Dh31-R-RA
- CAH3 (Carbonic anhydrase 3)
- mamo (maternal gene required for meiosis)
- mrt (martik)
- CG42240-RA
- ph-d-RB
- CG1227 (uncharacterized protein)
- Dtwd2 (DTW domain containing 2)
- CG42240 (uncharacterized protein)
- Tsp5D (Tetraspanin 5D)
- CG4496 (uncharacterized protein)
- CG7849 (uncharacterized protein)
- mRpL24 (mitochondrial ribosomal protein L24)
- eIF2Bbeta (eukaryotic translation initiation factor 2B subunit beta)
- Ank2-RH
- gce (germ cell-expressed bHLH-PAS)
- mRpS23 (mitochondrial ribosomal protein S23)
- phr6-4 ((6-4)-photolyase)
- Mgstl (Microsomal glutathione S-transferase-like)
- CG4338 (uncharacterized protein)
- PNPase (Polynucleotide phosphorylase)
- Arl1 (ADP ribosylation factor-like 1)
- Dsp1 (Dorsal switch protein 1)
- CG42268 (uncharacterized protein)
- MYPT-75D (Myosin phosphatase targeting subunit 75D)
- CG11071-RA
- CG8079 (uncharacterized protein)
- Mtl (Mig-2-like)
- Mgstl-RA
- brm (brahma)
- mRpL41 (mitochondrial ribosomal protein L41)
- Idh3g (Isocitrate dehydrogenase (NAD(+)) 3 non-catalytic subunit gamma)
- papi (papi)
- CG32767-RB
- Dh31-R (Diuretic hormone 31 Receptor)
- prage (prage)
- Tak1 (TGF-beta activated kinase 1)
- CG12194 (uncharacterized protein)
- l(1)G0320 (lethal (1) G0320)
- CG9784 (uncharacterized protein)
- CG5611 (uncharacterized protein)
- mamo-RC
- gce-RA
- Cad96Cb (Cadherin 96Cb)
- tank (tank)
- CG7668 (uncharacterized protein)
- Reph (Regulator of eph expression)
- Sesn (Sestrin)
- Cyp6v1 (Cytochrome P450 6v1)
- Gprk2 (G protein-coupled receptor kinase 2)
- brat (brain tumor)
- CG2608 (uncharacterized protein)
- Sox102F (Sox102F)
- CG13101 (uncharacterized protein)
- Cp190 (Centrosomal protein 190kD)
- msi (musashi)
- CG33691-RB
- CG34346-RD
- RapGAP1 (Rap GTPase activating protein 1)
- CG32377-RA
- ph-d (polyhomeotic distal)
- CenG1A (Centaurin gamma 1A)
- CG32767 (uncharacterized protein)
- CG17834 (uncharacterized protein)
- CG32115 (uncharacterized protein)
- CG1142 (uncharacterized protein)
- pdgy (pudgy)
- puc (puckered)
- PIG-G (Phosphatidylinositol glycan anchor biosynthesis class G)
- cu (curled)
